microRNA set: Syt4
Species: Mus musculus
Database: miEAA, miRTarBase mature

microRNAs (3):
- mmu-miR-34b-5p
- mmu-miR-223-3p
- mmu-miR-758-3p
